# regulation of myoblast differentiation

Organism: Drosophila melanogaster
Source: Gene Ontology annotations
Aspect: biological process
Evidence codes: IBA biological aspect of ancestor

Any process that modulates the frequency, rate or extent of myoblast differentiation. A myoblast is a mononucleate cell type that, by fusion with other myoblasts, gives rise to the myotubes that eventually develop into skeletal muscle fibers.

Genes annotated directly (1):
- Flo2 (Flotillin 2): involved in, IBA

Further genes annotated to more specific terms (1):
nau

Identifier: GO:0045661
Parent terms: is a regulation of cell differentiation
Regulates: regulates myoblast differentiation
Child terms with annotated genes: positive regulation of myoblast differentiation (1)
